microRNA set: Retinal Degeneration
Species: Homo sapiens
Database: miEAA, HMDD precursor

microRNAs (20):
hsa-mir-182 hsa-let-7d hsa-let-7f-5p hsa-let-7b hsa-mir-1-2 hsa-mir-1-1 hsa-let-7e hsa-mir-146a hsa-mir-133b hsa-mir-96 hsa-mir-125a hsa-let-7c hsa-let-7g hsa-mir-204 hsa-mir-410 hsa-mir-183 hsa-mir-200b hsa-let-7i hsa-mir-142 hsa-let-7a-5p
